Gene set: ncRNA processing (GO:0034470)
Species: Caenorhabditis elegans
Database: WormEnrichr library Coexpression Predicted GO Biological Process 2018
Set type: genes predicted for the term from their co-expression with genes already linked to it

Genes (77):
- sin-3 (Paired amphipathic helix protein sin-3)
- mes-4 (Histone-lysine N-methyltransferase mes-4)
- eri-1 (3'-5' exonuclease eri-1)
- npp-15 (Nuclear pore complex protein 15)
- him-1 (Structural maintenance of chromosomes protein 1)
- athp-2 (Bromodomain adjacent to zinc finger domain protein 1A)
- aspm-1 (Calponin-homology (CH) domain-containing protein)
- apc-1 (Anaphase-promoting complex subunit 1)
- mus-101 (BRCT domain-containing protein)
- rtel-1 (Regulator of telomere elongation helicase 1 homolog)
- msh-2 (DNA mismatch repair proteins mutS family domain-containing protein)
- rad-50 (DNA repair protein rad-50;Zinc-hook domain-containing protein)
- spr-5 (Lysine-specific histone demethylase 1)
- nol-10 (NUC153 domain-containing protein)
- gon-4 (GON-4-like protein)
- puf-12 (Pumilio domain-containing protein 12)
- htp-3 (HORMA domain-containing protein)
- rod-1 (Kinetochore-associated protein rod-1)
- toe-1 (HEAT repeat-containing protein 1 homolog)
- rbd-1 (RRM domain-containing protein)
- spd-5 (Spindle-defective protein 5)
- smc-4 (Structural maintenance of chromosomes protein 4)
- plk-1 (Serine/threonine-protein kinase plk-1)
- lex-1 (Tat-binding homolog 7)
- F52C6.3 (Ubiquitin-like domain-containing protein)
- thoc-2 (THO complex subunit 2)
- fcp-1 (RNA polymerase II subunit A C-terminal domain phosphatase)
- cku-70 (Ku domain-containing protein)
- icp-1 (Inner centromere protein ARK-binding domain-containing protein)
- npp-6 (NUP160 middle TPR domain-containing protein)
- npp-21 (TPR_MLP1_2 domain-containing protein)
- rrf-3 (RNA-directed RNA polymerase)
- hsr-9 (Protein hsr-9)
- isw-1 (Chromatin-remodeling complex ATPase chain isw-1)
- him-17 (High Incidence of Males (increased X chromosome loss))
- dkc-1 (Putative H/ACA ribonucleoprotein complex subunit 4)
- polq-1 (DNA polymerase theta)
- mut-7 (Exonuclease mut-7)
- fcd-2 (FANCD2)
- hira-1 (Protein HIRA;Protein HIRA-like C-terminal domain-containing protein)
- ints-2 (INTegrator complex Subunit homolog)
- nop-1 (Pseudocleavage protein nop-1)
- scc-1 (Sister chromatid cohesion protein 1)
- F56D2.2 (RBR-type E3 ubiquitin transferase)
- skp-1 (mammalian SKIP (Ski interacting protein) homolog)
- tbcd-1 (Tubulin-specific chaperone D)
- elpc-1 (Elongator complex protein 1)
- mog-1 (putative pre-mRNA-splicing factor ATP-dependent RNA helicase mog-1)
- mtr-4 (mRNA transport homolog 4)
- ruvb-2 (RuvB-like 2)
- slx-1 (Structure-specific endonuclease subunit SLX1 homolog)
- npp-10 (Nuclear pore complex protein Nup98)
- drh-3 (Helicase ATP-binding domain-containing protein)
- bmk-1 (Kinesin-like protein)
- lin-35 (Retinoblastoma-like protein homolog lin-35)
- pold-1 (DNA polymerase delta catalytic subunit)
- mog-7 (GCF C-terminal domain-containing protein)
- mcm-10 (Protein MCM10 homolog)
- cpsf-3 (Cleavage and polyadenylation specificity factor subunit 3)
- ndc-80 (Kinetochore protein ndc-80)
- sftb-1 (Splicing factor 3B subunit 1 domain-containing protein)
- F40F8.11 (NADAR domain-containing protein)
- tftc-3 (TPR_REGION domain-containing protein)
- mre-11 (Double-strand break repair protein mre-11)
- smgl-2 (ATP-dependent RNA helicase DHX34)
- rcq-5 (ATP-dependent DNA helicase)
- nfi-1 (Nuclear factor I family protein)
- T16G12.6 (Exportin-T)
- K05C4.5 (WD_REPEATS_REGION domain-containing protein)
- msh-6 (DNA mismatch repair protein)
- C17G10.1 (uS12 prolyl 3-hydroxylase)
- met-2 (Histone-lysine N-methyltransferase met-2)
- gro-1 (C2H2-type domain-containing protein)
- leo-1 (RNA polymerase-associated protein LEO1)
- cep-1 (Transcription factor cep-1)
- pole-1 (DNA polymerase epsilon catalytic subunit)
- tim-1 (Protein timeless homolog)
